# 3-hydroxyacyl-CoA dehydratase activity

Organism: Drosophila melanogaster
Source: Gene Ontology annotations
Aspect: molecular function
Evidence codes: IBA biological aspect of ancestor; IEA electronic annotation

Catalysis of the reaction: a 3-hydroxy-fatty acyl-CoA = a (2E)-enoyl-CoA + H2O.

Genes annotated directly (5):
- CG14881 (uncharacterized protein): enables, IEA
- Hacd1 (3-hydroxyacyl-CoA dehydratase 1): enables, IBA
- Hacd2 (3-hydroxyacyl-CoA dehydratase 2): enables, IBA
- Mfe2 (peroxisomal Multifunctional enzyme type 2): enables, IEA
- Mtpalpha (Mitochondrial trifunctional protein alpha subunit): enables, IEA

Further genes annotated to more specific terms (1):
HIPP1

Identifier: GO:0018812
Parent terms: is a enoyl-CoA hydratase activity
Child terms with annotated genes: (2E)-enoyl-CoA hydratase activity (3); (2E)-butenoyl-CoA hydratase activity (1)
